a172
Homo sapiens, Harmonizome dataset GeneRIF Biological Term Annotations

Set type: biological term
Association: gene-biological term associations from literature-supported statements describing functions of genes
Measurement: association by literature curation

Genes (16):
ADAM10, ARHGEF6, MMP9, CBL, TP53, MIR181C, ADAM9, F2, PDGFA, AKT1, MIR34A, BAG3, PDGFB, CYBB, EGFR, ADAM17
